neuron projection guidance
Sus scrofa, Gene Ontology annotations

The process in which the migration of a neuron projection is directed to a specific target site in response to a combination of attractive and repulsive cues.

Identifier: GO:0097485
Synonyms: neuron process guidance; neuron protrusion guidance; neuronal cell projection guidance
Parent terms: is a neuron projection development; part of neuron projection morphogenesis
Child terms with annotated genes: axon guidance (127); sympathetic neuron projection guidance (3)
Aspect: biological process
Evidence codes: IBA biological aspect of ancestor; IEA electronic annotation

Genes annotated directly (3):
- ARHGAP35 (Rho GTPase activating protein 35): involved in, IEA
- EPHA4 (EPH receptor A4): involved in, IEA
- PLXNA1 (plexin A1): involved in, IBA

Further genes annotated to more specific terms (125):
- ADAM17 (ADAM metallopeptidase domain 17)
- APP (amyloid beta precursor protein)
- ARHGEF25 (Rho guanine nucleotide exchange factor 25)
- ARK2C (arkadia (RNF111) C-terminal like ring finger ubiquitin ligase 2C)
- BOC (BOC cell adhesion associated, oncogene regulated)
- CDC25C (cell division cycle 25C)
- CDK5R1 (cyclin dependent kinase 5 regulatory subunit 1)
- CDK5R2 (cyclin dependent kinase 5 regulatory subunit 2)
- CHL1 (cell adhesion molecule L1 like)
- CHN1 (chimerin 1)
- CNTN1 (contactin 1)
- CNTN4 (contactin 4)
- CNTN5 (contactin 5)
- CNTN6 (contactin 6)
- CSF1R (colony stimulating factor 1 receptor)
- CXCL12 (C-X-C motif chemokine ligand 12)
- CYFIP2 (cytoplasmic FMR1 interacting protein 2)
- DAG1 (dystroglycan 1)
- DCC (DCC netrin 1 receptor)
- DRAXIN (dorsal inhibitory axon guidance protein)
- DSCAM (DS cell adhesion molecule)
- DSCAML1 (DS cell adhesion molecule like 1)
- ECE1 (endothelin converting enzyme 1)
- EDN1 (endothelin 1)
- EDNRA (endothelin receptor type A)
- EFNA1 (ephrin A1)
- EFNA2 (ephrin A2)
- EFNA3 (ephrin A3)
- EFNA4 (ephrin A4)
- EFNA5 (ephrin A5)
- EFNB1 (ephrin B1)
- EFNB2 (ephrin B2)
- EPHA10 (EPH receptor A10)
- EPHA5 (EPH receptor A5)
- EPHA6 (EPH receptor A6)
- EPHA7 (EPH receptor A7)
- EPHA8 (EPH receptor A8)
- EPHB1 (EPH receptor B1)
- EPHB2 (EPH receptor B2)
- EPHB3 (EPH receptor B3)
- EPHB6 (EPH receptor B6)
- EVL (Enah/Vasp-like)
- FLRT3 (fibronectin leucine rich transmembrane protein 3)
- FZD3 (frizzled class receptor 3)
- GDNF (glial cell derived neurotrophic factor)
- HMCN2 (hemicentin 2)
- KIF5C (kinesin family member 5C)
- L1CAM (L1 cell adhesion molecule)
- LAMA1 (laminin subunit alpha 1)
- LAMA2 (laminin subunit alpha 2)
- LAMA5 (laminin subunit alpha 5)
- LAMB1 (laminin subunit beta 1)
- LAMB2 (laminin subunit beta 2)
- LAMB3 (laminin subunit beta 3)
- LAMB4 (laminin subunit beta 4)
- LAMC1 (laminin subunit gamma 1)
- LAMC2 (laminin subunit gamma 2)
- LAMC3 (laminin subunit gamma 3)
- LGI1 (leucine rich glioma inactivated 1)
- LHX1 (LIM homeobox 1)
- MEGF9 (multiple EGF like domains 9)
- MYCBP2 (MYC binding protein 2)
- MYOT (myotilin)
- NCAM1 (neural cell adhesion molecule 1)
- NELL2 (neural EGFL like 2)
- NEO1 (neogenin 1)
- NEXN (nexilin F-actin binding protein)
- NFASC (neurofascin)
- NFIB (nuclear factor I B)
- NRCAM (neuronal cell adhesion molecule)
- NRP1 (neuropilin 1)
- NRP2 (neuropilin 2)
- NTN1 (netrin 1)
- NTN3 (netrin 3)
- NTN4 (netrin 4)
- NTN5 (netrin 5)
- OTX2 (orthodenticle homeobox 2)
- PAPLN (papilin, proteoglycan like sulfated glycoprotein)
- PLXNA3 (plexin A3)
- PLXNA4 (plexin A4)
- PPP1R8 (protein phosphatase 1 regulatory subunit 8)
- PTK7 (protein tyrosine kinase 7 (inactive))
- PTPRM (protein tyrosine phosphatase receptor type M)
- PTPRO (protein tyrosine phosphatase receptor type O)
- PTPRV (protein tyrosine phosphatase receptor type V)
- RAC3 (Rac family small GTPase 3)
- RIC1 (RIC1 homolog, RAB6A GEF complex partner 1)
- ROBO1 (roundabout guidance receptor 1)
- ROBO2 (roundabout guidance receptor 2)
- ROBO3 (roundabout guidance receptor 3)
- SEMA3A (semaphorin 3A)
- SEMA3B (semaphorin 3B)
- SEMA3C (semaphorin 3C)
- SEMA3D (semaphorin 3D)
- SEMA3E (semaphorin 3E)
- SEMA3F (semaphorin 3F)
- SEMA3G (semaphorin 3G)
- SEMA4A (semaphorin 4A)
- SEMA4B (semaphorin 4B)
- SEMA4C (semaphorin 4C)
- SEMA4D (semaphorin 4D)
- SEMA4G (semaphorin 4G)
- SEMA5A (semaphorin 5A)
- SEMA5B (semaphorin 5B)
- SEMA6A (semaphorin 6A)
- SEMA6B (semaphorin 6B)
- SEMA7A (semaphorin 7A)
- SLIT1 (slit guidance ligand 1)
- SLIT2 (slit guidance ligand 2)
- SLIT3 (slit guidance ligand 3)
- SMO (smoothened, frizzled class receptor)
- TENM1 (teneurin transmembrane protein 1)
- TENM2 (teneurin transmembrane protein 2)
- TENM3 (teneurin transmembrane protein 3)
- TENM4 (teneurin transmembrane protein 4)
- TRIO (trio Rho guanine nucleotide exchange factor)
- TUBB3 (tubulin beta 3 class III)
- UNC5B (unc-5 netrin receptor B)
- UNC5C (unc-5 netrin receptor C)
- UNC5D (unc-5 netrin receptor D)
- USP33 (ubiquitin specific peptidase 33)
- VANGL2 (VANGL planar cell polarity protein 2)
- VASP (vasodilator stimulated phosphoprotein)
- VEGFA (vascular endothelial growth factor A)
- WNT5A (Wnt family member 5A)
